# keratosis follicularis

Organism: Mus musculus
Source: Alliance of Genome Resources disease annotations
Evidence codes: IEA electronic annotation; TAS traceable author statement

An autosomal dominantly inherited skin disorder characterized by warty malodorous papules that coalesce into plaques. It is caused by mutations in the ATP2A2 gene encoding SERCA2 protein, one of the SARCOPLASMIC RETICULUM CALCIUM-TRANSPORTING ATPASES. The condition is similar, clinically and histologically, to BENIGN FAMILIAL PEMPHIGUS, another autosomal dominant skin disorder. Both diseases have defective calcium pumps (CALCIUM-TRANSPORTING ATPASES) and unstable desmosomal adhesion junctions (DESMOSOMES) between KERATINOCYTES.

Associated genes (2):
- Anxa1 (annexin A1): marker via orthology, IEA based on ANXA1 (Hsa)
- Atp2a2 (ATPase, Ca++ transporting, cardiac muscle, slow twitch 2): implicated via orthology, IEA based on ATP2A2 (Hsa) | implicated, TAS (Atp2a2<tm1Ges>) PMID:11389134

Further genes annotated to more specific terms (2):
Gnpnat1, Mbtps2

Identifier: DOID:2734
Synonyms: acantholytic dyskeratotic epidermal nevi; Acantholytic Dyskeratotic Epidermal Nevus; DAR; Darier's Disease; Darier disease; Dariers Disease
Parent terms: is a keratosis; is a Genetic Skin Diseases
Child terms with annotated genes: keratosis follicularis spinulosa decalvans (2)
